regulation of heart rate by cardiac conduction (GO:0086091)
Mus musculus, miEAA, GO Annotations indirect mature

microRNAs (71):
- mmu-miR-1195
- mmu-miR-1199-5p
- mmu-miR-298-5p
- mmu-miR-149-5p
- mmu-miR-329-3p
- mmu-miR-365-3p
- mmu-miR-181a-5p
- mmu-miR-1897-5p
- mmu-miR-16-1-3p
- mmu-miR-5135
- mmu-miR-7212-3p
- mmu-miR-425-5p
- mmu-miR-467f
- mmu-miR-7b-5p
- mmu-miR-15a-5p
- mmu-miR-1954
- mmu-miR-324-3p
- mmu-miR-671-5p
- mmu-miR-466f-3p
- mmu-miR-3067-5p
- mmu-miR-669c-3p
- mmu-miR-672-3p
- mmu-miR-488-3p
- mmu-miR-5125
- mmu-miR-692
- mmu-miR-3089-5p
- mmu-miR-297a-5p
- mmu-miR-669g
- mmu-miR-9-5p
- mmu-miR-144-3p
- mmu-miR-709
- mmu-miR-33-5p
- mmu-miR-26a-5p
- mmu-miR-129-5p
- mmu-miR-203-3p
- mmu-miR-466q
- mmu-miR-669f-3p
- mmu-miR-5119
- mmu-miR-199a-5p
- mmu-miR-344d-3p
- mmu-miR-1927
- mmu-miR-541-5p
- mmu-miR-24-3p
- mmu-miR-301b-3p
- mmu-miR-153-3p
- mmu-miR-362-5p
- mmu-miR-3110-5p
- mmu-miR-490-3p
- mmu-miR-503-3p
- mmu-miR-216a-5p
- mmu-miR-466l-5p
- mmu-miR-3071-5p
- mmu-miR-466k
- mmu-miR-466i-5p
- mmu-miR-19b-3p
- mmu-miR-17-5p
- mmu-miR-741-3p
- mmu-miR-223-3p
- mmu-miR-124-3p
- mmu-miR-466d-5p
- mmu-miR-340-5p
- mmu-miR-344e-3p
- mmu-miR-669b-5p
- mmu-miR-362-3p
- mmu-miR-410-3p
- mmu-miR-8118
- mmu-miR-34b-5p
- mmu-miR-669d-5p
- mmu-miR-9-3p
- mmu-miR-5124a
- mmu-miR-323-3p
